# memantine

Organism: Homo sapiens
Source: DSigDB
Evidence: approved drug, ChEMBL activity

Targets (2):
- GRIN1 (glutamate ionotropic receptor NMDA type subunit 1)
- GRIN2A (glutamate ionotropic receptor NMDA type subunit 2A): Activity 0.0 Unspecified
